de novo centriole assembly involved in multi-ciliated epithelial cell differentiation
Canis lupus familiaris, Gene Ontology annotations

Centriole assembly in which a centriole arises de novo by a process involving an electron-dense structure known as a deuterosome, rather than by duplication of an existing centriole, and occurring as part of multi-ciliated epithelial cell differentiation.

Identifier: GO:0098535
Synonyms: de novo centriole assembly via deuterosome
Parent terms: is a de novo centriole assembly; part of multi-ciliated epithelial cell differentiation
Aspect: biological process
Evidence codes: IBA biological aspect of ancestor; IEA electronic annotation

Genes annotated directly (4):
- CEP152 (centrosomal protein 152): involved in, IEA
- CEP63 (centrosomal protein 63): involved in, IEA
- DEUP1 (deuterosome assembly protein 1): involved in, IBA; IEA
- PLK4 (polo like kinase 4): involved in, IEA
